Organism: Rattus norvegicus
Source: Rat Genome Database disease ontology annotations
Evidence codes: ISO sequence orthology

Genes annotated directly (1):
- Crb2 (crumbs cell polarity complex component 2): ISO from CTD; ISO from OMIM; ISO from ClinVar PMID:15851977

Disease: ventriculomegaly - cystic kidney disease
A syndrome characterized by onset in utero of dilated cerebral ventricles and microscopic renal tubular cysts that has material basis in homozygous or compound heterozygous mutation in the CRB2 gene on chromosome 9q33.3.
Identifier: DOID:0111625
Synonyms: congenital nephrosis-cerebral ventriculomegaly syndrome; cystic kidney disease with ventriculomegaly; VMCKD
Parent terms: is a autosomal recessive disease; is a hydrocephalus; is a syndrome; is a cystic kidney disease; is a Ventriculomegaly
